Organism: Mus musculus
Source: miEAA, miRTarBase mature

microRNAs (11):
mmu-miR-669m-5p mmu-miR-466i-5p mmu-miR-466j mmu-miR-466h-5p mmu-miR-466k mmu-miR-466m-5p mmu-miR-466d-5p mmu-miR-1199-5p mmu-miR-466l-5p mmu-miR-466n-5p mmu-miR-1964-5p

microRNA set: Havcr2
